Organism: Arabidopsis thaliana
Source: Plant Cistrome DAP-seq (O'Malley et al. 2016)
Assay: DAP-seq on native, methylated leaf genomic DNA
Peaks: 2454
Target rule: peak summit from 1,000 bp upstream to 200 bp downstream of the gene start

Genes with a peak near their start (962):
2-Cys Prx B, AAE5, ABCB12, ABCB29, ABCG4, ABCG8, ABO5, ACBP4, ACDO1, ACI1, ACX2, AFH14, AGL30, AGO1, AGO3, AGP15, AGP23, AGT2, AHG2, AKINBETA1, AKN2, ALKBH2, AMT1;3, AMT1;4, APC8,
ARR6, ASA2, ASHR2, AT1G01250, AT1G01453, AT1G01760, AT1G01810, AT1G01870, AT1G02110, AT1G02330, AT1G02370, AT1G02890, AT1G02965, AT1G03365, AT1G03810, AT1G04445, AT1G04590, AT1G04945, AT1G05080, AT1G06002, AT1G06880, AT1G06960, AT1G07128, AT1G07500, AT1G08210,
AT1G09010, AT1G10320, AT1G10330, AT1G10770, AT1G11220, AT1G11380, AT1G11540, AT1G11630, AT1G11640, AT1G11710, AT1G11930, AT1G11940, AT1G12030, AT1G12500, AT1G12800, AT1G13380, AT1G13610, AT1G13820, AT1G14345, AT1G14780, AT1G15165, AT1G15170, AT1G15230, AT1G15240, AT1G15385,
AT1G15810, AT1G15825, AT1G15900, AT1G17520, AT1G17640, AT1G18270, AT1G18280, AT1G18680, AT1G18830, AT1G18940, AT1G19020, AT1G19025, AT1G19650, AT1G19680, AT1G20310, AT1G20370, AT1G21327, AT1G22410, AT1G23300, AT1G23390, AT1G23750, AT1G24310, AT1G26100, AT1G26730, AT1G27050,
AT1G27135, AT1G27590, AT1G27880, AT1G29250, AT1G29760, AT1G30800, AT1G30880, AT1G30890, AT1G32920, AT1G33110, AT1G33250, AT1G33290, AT1G33330, AT1G34150, AT1G35350, AT1G36980, AT1G42480, AT1G43245, AT1G44125, AT1G44414, AT1G45110, AT1G47380, AT1G47497, AT1G47900, AT1G48200,
AT1G48210, AT1G48570, AT1G48750, AT1G51370, AT1G51570, AT1G51580, AT1G52750, AT1G53325, AT1G53330, AT1G53780, AT1G53785, AT1G54120, AT1G54930, AT1G55880, AT1G55890, AT1G56180, AT1G56540, AT1G57770, AT1G58150, AT1G63980, AT1G64107, AT1G65070, AT1G65080, AT1G65230, AT1G65950,
AT1G66820, AT1G67470, AT1G67785, AT1G67792, AT1G68200, AT1G68238, AT1G68500, AT1G69485, AT1G70650, AT1G71140, AT1G71180, AT1G71280, AT1G71290, AT1G71370, AT1G71850, AT1G72270, AT1G72340, AT1G72500, AT1G72530, AT1G72740, AT1G72790, AT1G73110, AT1G73320, AT1G73560, AT1G73570,
AT1G74330, AT1G74780, AT1G74929, AT1G75000, AT1G77122, AT1G77480, AT1G78760, AT1G78910, AT1G78990, AT1G78995, AT1G79020, AT1G79070, AT1G79075, AT1G79660, AT1G79870, AT1G80060, AT1G80325, AT1G80831, AT2G01020, AT2G01021, AT2G01023, AT2G01480, AT2G02061, AT2G02370, AT2G02400,
AT2G02410, AT2G02570, AT2G04090, AT2G04100, AT2G04230, AT2G04235, AT2G04790, AT2G13440, AT2G15580, AT2G15630, AT2G16200, AT2G17350, AT2G17360, AT2G17670, AT2G17850, AT2G17860, AT2G19630, AT2G20100, AT2G20360, AT2G20920, AT2G20930, AT2G21385, AT2G21690, AT2G21700, AT2G21780,
AT2G22270, AT2G23348, AT2G23390, AT2G23672, AT2G24060, AT2G24395, AT2G25570, AT2G25760, AT2G25800, AT2G27570, AT2G28600, AT2G29590, AT2G30000, AT2G30320, AT2G30560, AT2G31018, AT2G32600, AT2G33180, AT2G33550, AT2G33847, AT2G34100, AT2G34530, AT2G34740, AT2G34970, AT2G35040,
AT2G35050, AT2G35410, AT2G35430, AT2G35540, AT2G35920, AT2G36950, AT2G37980, AT2G38330, AT2G39280, AT2G40010, AT2G40020, AT2G40760, AT2G41225, AT2G41640, AT2G41760, AT2G41905, AT2G42150, AT2G42650, AT2G42720, AT2G44255, AT2G44730, AT2G45060, AT2G45315, AT2G45460, AT2G46308,
AT2G46915, AT2G47480, AT2G48030, AT2G48080, AT3G01620, AT3G01630, AT3G01705, AT3G02420, AT3G02430, AT3G02740, AT3G03130, AT3G03180, AT3G03890, AT3G04140, AT3G04500, AT3G04600, AT3G04650, AT3G05570, AT3G05937, AT3G06142, AT3G06320, AT3G06570, AT3G07215, AT3G07910, AT3G08630,
AT3G08640, AT3G09410, AT3G09430, AT3G09550, AT3G09585, AT3G09630, AT3G09735, AT3G10030, AT3G10130, AT3G10526, AT3G10680, AT3G10986, AT3G11591, AT3G11640, AT3G12260, AT3G12345, AT3G12502, AT3G13223, AT3G13224, AT3G13500, AT3G13882, AT3G15055, AT3G15200, AT3G15780, AT3G16300,
AT3G17460, AT3G17720, AT3G18190, AT3G18230, AT3G19630, AT3G21215, AT3G22410, AT3G22980, AT3G23460, AT3G23940, AT3G24506, AT3G24508, AT3G25805, AT3G26130, AT3G26700, AT3G26920, AT3G27120, AT3G27130, AT3G27230, AT3G27330, AT3G27340, AT3G27416, AT3G27420, AT3G28330, AT3G28950,
AT3G29300, AT3G41761, AT3G41979, AT3G42660, AT3G44140, AT3G44950, AT3G45443, AT3G45770, AT3G45880, AT3G46080, AT3G47020, AT3G47380, AT3G47830, AT3G47890, AT3G48490, AT3G48600, AT3G48800, AT3G48810, AT3G49645, AT3G49820, AT3G49830, AT3G50140, AT3G50270, AT3G50370, AT3G50790,
AT3G51110, AT3G51450, AT3G51560, AT3G51570, AT3G51870, AT3G52105, AT3G52730, AT3G52860, AT3G52960, AT3G54470, AT3G54630, AT3G54940, AT3G55680, AT3G55690, AT3G55720, AT3G56120, AT3G57570, AT3G57700, AT3G58110, AT3G58140, AT3G58440, AT3G58450, AT3G58470, AT3G58480, AT3G58600,
AT3G58610, AT3G58660, AT3G58760, AT3G58795, AT3G59068, AT3G59070, AT3G59300, AT3G60200, AT3G60410, AT3G61010, AT3G61260, AT3G61560, AT3G61800, AT3G61810, AT3G61825, AT3G61898, AT3G61930, AT3G62620, AT3G62710, AT3G63400, AT4G00305, AT4G01328, AT4G01575, AT4G02370, AT4G02760,
AT4G02820, AT4G03100, AT4G03460, AT4G04925, AT4G05090, AT4G07950, AT4G08867, AT4G08960, AT4G10950, AT4G11870, AT4G13720, AT4G13820, AT4G14230, AT4G15810, AT4G15820, AT4G16215, AT4G16748, AT4G17760, AT4G19150, AT4G22290, AT4G22350, AT4G22592, AT4G23540, AT4G25386, AT4G25410,
AT4G26310, AT4G26542, AT4G26950, AT4G27350, AT4G27875, AT4G28020, AT4G28990, AT4G29030, AT4G29250, AT4G29310, AT4G29700, AT4G30097, AT4G30100, AT4G30150, AT4G30680, AT4G31010, AT4G31070, AT4G32785, AT4G33130, AT4G33140, AT4G34265, AT4G34290, AT4G35725, AT4G35730, AT4G36750,
AT4G37130, AT4G37280, AT4G37380, AT4G37660, AT4G38090, AT4G38092, AT4G38552, AT4G38560, AT4G38670, AT4G39240, AT4G39720, AT4G39795, AT4G39930, AT4G39986, AT5G01880, AT5G01881, AT5G01910, AT5G02615, AT5G02960, AT5G03660, AT5G04885, AT5G04970, AT5G05370, AT5G05480, AT5G05550,
AT5G06220, AT5G06280, AT5G09380, AT5G09390, AT5G09560, AT5G09655, AT5G10060, AT5G10130, AT5G10340, AT5G10700, AT5G10710, AT5G11230, AT5G11310, AT5G11840, AT5G14105, AT5G14230, AT5G14690, AT5G14720, AT5G15060, AT5G15070, AT5G16235, AT5G16340, AT5G16375, AT5G16860, AT5G17070,
AT5G17560, AT5G17630, AT5G17660, AT5G17670, AT5G18180, AT5G18210, AT5G18340, AT5G18525, AT5G18540, AT5G19025, AT5G19050, AT5G19370, AT5G19930, AT5G19940, AT5G20430, AT5G20660, AT5G20740, AT5G20885, AT5G20890, AT5G22140, AT5G22150, AT5G22340, AT5G22870, AT5G23250, AT5G24500,
AT5G24570, AT5G25800, AT5G26180, AT5G26840, AT5G27390, AT5G27400, AT5G27410, AT5G27510, AT5G27860, AT5G27970, AT5G27980, AT5G27990, AT5G28040, AT5G28237, AT5G32470, AT5G38197, AT5G38212, AT5G38370, AT5G38680, AT5G38990, AT5G39020, AT5G40645, AT5G41940, AT5G41980, AT5G42560,
AT5G43245, AT5G43960, AT5G44540, AT5G45200, AT5G45700, AT5G46380, AT5G46390, AT5G47090, AT5G47690, AT5G48590, AT5G48710, AT5G49138, AT5G49555, AT5G49560, AT5G49840, AT5G50780, AT5G51770, AT5G51900, AT5G53260, AT5G53440, AT5G53800, AT5G53850, AT5G54870, AT5G55060, AT5G55505,
AT5G55508, AT5G55580, AT5G55600, AT5G55610, AT5G57510, AT5G58210, AT5G58480, AT5G58490, AT5G58610, AT5G58980, AT5G58990, AT5G59140, AT5G59770, AT5G60460, AT5G60548, AT5G60840, AT5G61412, AT5G61490, AT5G61865, AT5G62080, AT5G62200, AT5G62370, AT5G62650, AT5G62930, AT5G63690,
AT5G64320, AT5G64730, AT5G65120, AT5G65180, AT5G65400, AT5G65560, AT5G65570, AT5G65615, AT5G66860, AT5G67010, AT5G67020, AT5G67170, AT5G67411, AT5G67430, ATERDJ3A, ATH9, ATPC2, ATRER1C1, ATSTE14B, ATVPS33, ATXR2, ATZW10, AUG7, AVA-P4, B73,
BARD1, BETA-UP, BON3, BPS2, BSK1, bZIP16, CalS7, Cand7, CAT5, CAT6, CAX2, CBL3, CBSX4, CCC1, CCD7, CCR1, CCS, CDC48C, CEJ1, CHR42, CINV1, CIPK18, CIPK7, CKB1, CKX3,
CKX7, CLH1, CLPB3, CLUB, CPK16, CRY3, CSLB01, CXIP4, CYP38, CYP71B9, CYP77B1, CYSB, DAU2, DEAR2, DEL1, DHNAT2, DL1C, E2F3, EC1.5, ECP63, EDR2, EIF2, EIF4B1, EIP9, ELF7,
emb1796, EMB2219, EMB2421, emb2737, EMB2771, EMB2795, EMB3143, EMB93, ENO1, ENODL17, ENODL19, EPS1, ERF10, ERF11, ERL2, EXO84B, EXP3, FAD5, FAS2, FBA4, FDM1, FH4, FHA2, FHIT, FKBP15-2,
FLA17, FOLT1, FRI, FRO3, FTRA1, GAD2, GCL1, GCN2, GDU1, GEA6, GEK1, GGPS6, GIP1, GlcNAc1pUT1, GLT1, GRIK2, GSL1, HAG1, HIT3, HKL3, HLS1, HMA5, HMT-1, HOS15, HP6,
HRD, HSF1, HVA22K, HXK2, IAGLU, IAR4, ICK3, ICK6, ILP1, IMD1, IMD3, IMPL1, IMS1, IPK2a, IQD27, IQD5, ISPF, J20, JMJ14, KAT3, KDTA, KRP2, KRP6, LACS6, LARP6c,
LBD11, LBD4, LCBK2, LFR, LFY, LHCB4.1, LOH1, LSP1, LST8-1, LSU3, MAA3, MAK10, MAP1D, MAPKKK17, MAPKKK18, MCM5, MED22B, MED6, MEF8, MGT4, MIF3, MIR447a, MIR777, MKK5, MRH2,
MRPL11, mtACP3, NAGS2, NAP7, NBP35, NDL1, NDPK2, NET3A, NF-YC13, NF-YC7, NFD6, NFU2, NPX1, NRAMP1, NRT1.1, NTMC2T5.1, NTRA, NTRB, NTT, OEP6, OFP12, ORG1, ORP1A, OTP43, PAP22,
PAP23, PCFS4, PDC3, PDE312, PDF1A, PDIL5-1, PDS1, PDV1, PDX2, PEP, PEX13, PEX19-2, PEX5, PFC1, PGM, PGP1, PHB4, PHOS32, PHOT2, Phox4, PIFI, PIN1, PIP1;5, PIPK11, PK3,
PLAT1, PLL3, PME2, PME3, PP2-A1, PP2-A15, PP2-B1, PP2-B10, PP2CG1, PPa6, PRA1.B1, PREP2, PRF1, PRF3, PRMT10, PRMT3, PRS3, PSAD-1, PSAD-2, PSAH-1, PSAT1, PSB27, PTP1, PUM13, PUM20,
PUM4, PYL13, PYL7, PYRB, RABA1g, RABA2D, RABA4B, RAD23B, RAD51C, RALF23, RAP2.9, RBL10, RDUF2, RIN1, RLK902, ROS3, RPA2, RPE, RPSAb, RS2Z32, RSW10, RUS4, SARA1A, SDH2-1, SDH2-2,
SDH4, SDP6, SEC15B, SECE1, SHW1, SK13, SK20, SK21, sks5, SOS5, SPPL5, SQE2, SQE3, SRS2, STN8, STP11, STT3A, SUS2, SWI3B, SYN1, TAF15b, TAPX, TBL45, TEL2, TERT,
TET12, TET13, TH1, Tic20-I, TIL1, TIM23-2, TIM9, TIP3;1, TMM, TMN7, TOM22-V, TOM40, TPPG, TRM10, TRM25, TRN1, TRXF1, TT5, TT8, U11/U12-31K, UCC3, UDG4, UMAMIT2, UMAMIT43-psi, UPL1,
VAR3, VPS35C, WEE1, WIN1, WRKY27, XCT, XIA, XID, XT1, XXT4, ZAT7, ZIP3

Regulon: AT5G07310 binding targets
Family: AP2EREBP
Product: Integrase-type DNA-binding superfamily protein
GEO sample: GSM1925092
